mitotic domain 22
Drosophila melanogaster, Alliance of Genome Resources curated wild-type expression

Bilaterally paired mitotic domain that, along with mitotic domain 13, forms a pouch-like invagination beneath the posterior tip of the elongating germ band which holds the pole cells.

Identifier: FBbt:00000081
Synonyms: mitotic domain delta14-22
Parent terms: is a mitotic domain; part of stage 9 embryo

Genes expressed here (1):
- mod (modulo): (embryonic stage 10, immunohistochemistry) PMID:1425581; (embryonic stage 9, immunohistochemistry) PMID:1425581; 1 more
